# Persistent Tremor

Organism: Homo sapiens
Source: Harmonizome dataset DisGeNET Gene-Phenotype Associations
Set type: phenotype
Association: gene-phenotype associations curated from genetic association studies
Measurement: genetic association by data aggregation from genome-wide association and other genetic association studies

Genes (9):
ATP7A SCN8A CHRM4 ADORA2A HTR1A TRH ADRB2 CYP2D6 ACHE

Link: https://www.disgenet.org/browser/0/1/0/C0234370
